microRNA set: GO0051482 elevation of cytosolic calcium ion concentration involved in phospholipase c activating g protein coupled signaling pathway
Species: Mus musculus
Database: miEAA, miRWalk GO mature

microRNAs (7):
mmu-miR-181a-5p, mmu-miR-19b-3p, mmu-miR-223-3p, mmu-miR-24-3p, mmu-miR-301b-3p, mmu-miR-324-3p, mmu-miR-362-5p
